DNA-templated transcription termination
Escherichia coli K-12, Gene Ontology annotations

The completion of transcription: the RNA polymerase pauses, the RNA-DNA hybrid dissociates, followed by the release of the RNA polymerase from its DNA template.

Identifier: GO:0006353
Synonyms: DNA-dependent transcription, termination; DNA-templated transcription, termination; termination of DNA-dependent transcription; termination of transcription, DNA-dependent
Parent terms: is a RNA biosynthetic process; part of DNA-templated transcription
Aspect: biological process
Evidence codes: IBA biological aspect of ancestor; IDA direct assay; IEA electronic annotation

Genes annotated directly (4):
- nusA (transcription termination/antitermination protein NusA): involved in, IDA PMID:9659923; IEA
- nusG (transcription termination/antitermination factor NusG): acts upstream of or within, IDA PMID:7505669 | involved in, IEA
- nusB (transcription antitermination protein NusB): involved in, IEA
- rho (transcription termination factor Rho): acts upstream of or within, IDA PMID:7509071 | involved in, IEA; IBA
